# regulation of alpha-beta t cell activation

Organism: Homo sapiens
Source: Harmonizome dataset GO Biological Process Annotations 2015
Set type: biological process

Any process that modulates the frequency, rate or extent of alpha-beta T cell activation. (Gene Ontology, GO_0046634)

Genes (61):
ADA AP3B1 AP3D1 BCL6 BLM BTLA CBLB CCL19 CCR2 CD28 CD300A CD3E CD55 CD80 CD83 CD86 EBI3 FOXP3 GATA3 GLI3 HLA-E HLX HSPH1 IHH IKZF1
IL12A IL12B IL12RB1 IL18 IL23A IL23R IL27 IL4 IL4R IL6 IRF1 IRF4 ITCH ITPKB JAK3 LILRB1 MYB NCKAP1L NKAP PNP PRKCQ PRKCZ RARA RC3H1 RIPK2
SASH3 SHH SOCS5 SYK TGFBR2 TNFRSF14 TNFSF4 VSIR XCL1 ZAP70 ZBTB16

Link: http://amigo.geneontology.org/amigo/term/GO:0046634
